Organism: Mus musculus
Source: miEAA, miRPathDB GO Biological process mature

microRNAs (6):
- mmu-miR-148b-3p
- mmu-miR-152-3p
- mmu-miR-378a-3p
- mmu-miR-148a-3p
- mmu-miR-1960
- mmu-miR-509-5p

microRNA set: regulation of CD8-positive alpha-beta T cell proliferation
